Aryl Hydrocarbon Receptor Pathway
Homo sapiens, miEAA, miRPathDB WikiPathways mature

microRNAs (28):
- hsa-miR-135a-5p
- hsa-miR-892c-3p
- hsa-miR-29b-1-5p
- hsa-miR-452-5p
- hsa-miR-181a-2-3p
- hsa-miR-4515
- hsa-miR-148a-3p
- hsa-miR-155-5p
- hsa-miR-132-5p
- hsa-miR-219b-5p
- hsa-miR-6853-5p
- hsa-miR-3178
- hsa-miR-6762-3p
- hsa-miR-203a-5p
- hsa-miR-200b-3p
- hsa-miR-429
- hsa-miR-663a
- hsa-miR-604
- hsa-miR-4677-3p
- hsa-miR-574-3p
- hsa-miR-139-5p
- hsa-miR-34a-5p
- hsa-miR-153-3p
- hsa-miR-4676-3p
- hsa-miR-6755-5p
- hsa-miR-200c-5p
- hsa-miR-200c-3p
- hsa-miR-33b-5p
